I1L
Caenorhabditis elegans, Alliance of Genome Resources curated wild-type expression

Pharyngeal interneurons: ant sensory, input from RIP

Identifier: WBbt:0004746
Parent terms: is a I1 neuron

Genes expressed here (46):
- aqp-5 (AQuaPorin or aquaglyceroporin related): (Nematoda Life Stage, in situ reporter) PMID:17229810
- ceh-100 (Homeobox domain-containing protein): (L4 larva Ce, expression assay) PMID:32814896
- ceh-21 (Homeobox protein ceh-21): (L4 larva Ce, in situ reporter) PMID:32814896
- ceh-30 (Homeobox protein ceh-30): (L4 larva Ce, in situ reporter) PMID:32814896
- ceh-34 (Homeobox protein ceh-34): (L4 larva Ce, in situ reporter) PMID:32814896; (Nematoda Life Stage, in situ reporter) PMID:20713707
- ceh-38 (Homeobox protein ceh-38;One cut domain family member): (L4 larva Ce, in situ reporter) PMID:32814896
- ceh-39 (Homeobox protein ceh-39): (L4 larva Ce, in situ reporter) PMID:32814896
- ceh-41 (Homeobox domain-containing protein): (L4 larva Ce, in situ reporter) PMID:32814896
- ceh-44 (Homeobox protein cut-like ceh-44): (L4 larva Ce, expression assay) PMID:32814896
- ceh-45 (Homeobox domain-containing protein): (L4 larva Ce, in situ reporter) PMID:32814896
- ceh-48 (One cut domain family member): (L4 larva Ce, in situ reporter) PMID:32814896
- ceh-58 (Homeobox domain-containing protein): (L4 larva Ce, expression assay) PMID:32814896
- ceh-74 (Homeobox domain-containing protein): (L4 larva Ce, in situ reporter) PMID:32814896
- ceh-82 (Homeobox domain-containing protein): (L4 larva Ce, in situ reporter) PMID:32814896
- ceh-88 (Homeobox domain-containing protein): (L4 larva Ce, in situ reporter) PMID:32814896
- ceh-89 (Homeodomain-only protein): (L4 larva Ce, expression assay) PMID:32814896
- cysl-1 (Cysteine synthase 1): (Nematoda Life Stage, in situ reporter) PMID:22405203
- dkf-1 (Serine/threonine-protein kinase dkf-1): (Nematoda Life Stage, in situ reporter) PMID:16613841
- dop-4 (Dopamine receptor 4): (Nematoda Life Stage, in situ reporter) PMID:16001968
- exc-7 (RRM domain-containing protein): (newly molted young adult hermaphrodite Ce, expression assay) PMID:32550450
- flp-6 (QQDSEVEREMM): (Nematoda Life Stage, in situ reporter) PMID:15236235
- frpr-4 (G-protein coupled receptors family 1 profile domain-containing protein): (Nematoda Life Stage, in situ reporter) PMID:26571132
- frpr-7 (G-protein coupled receptors family 1 profile domain-containing protein): (Nematoda Life Stage, in situ reporter) PMID:30392795
- gfi-1 (ET module): (Nematoda Life Stage, in situ reporter) PMID:19360127
- glr-7 (GLutamate Receptor family (AMPA)): (Nematoda Life Stage, in situ reporter) PMID:11222641
- glr-8 (Ionotropic glutamate receptor L-glutamate and glycine-binding domain-containing protein): (Nematoda Life Stage, in situ reporter) PMID:11222641
- hlh-14 (Helix-loop-helix protein 14): (Nematoda Life Stage, in situ reporter) PMID:21698137
- lin-41 (Protein lin-41): (Nematoda Life Stage, expression assay) PMID:35622497
- nlp-3 (Neuropeptide-Like Protein): (Nematoda Life Stage, in situ reporter) PMID:30677018; (Nematoda Life Stage, in situ reporter) PMID:11717458
- npr-6 (G-protein coupled receptors family 1 profile domain-containing protein): (Nematoda Life Stage, in situ reporter) PMID:30392795
- odr-1 (guanylate cyclase): (Nematoda Life Stage, in situ reporter) PMID:9096403
- pdfr-1 (Calcitonin receptor-like protein 1): (Nematoda Life Stage, in situ reporter) PMID:33378642; (Nematoda Life Stage, in situ reporter) PMID:18390545
- ric-19 (Resistance to inhibitors of cholinesterase protein 19): (Nematoda Life Stage, in situ reporter) PMID:11029035
- rict-1 (RICTOR_N domain-containing protein;Rapamycin-insensitive companion of mTOR domain-containing protein): (Nematoda Life Stage, in situ reporter) PMID:19260765
- rig-3 (Neuronal immunoglobulin domain-containing protein rig-3): (Nematoda Life Stage, in situ reporter) PMID:19341471
- rig-6 (Contactin rig-6): (Nematoda Life Stage, in situ reporter) PMID:23123963
- srb-16 (Serpentine receptor class beta-16): (Nematoda Life Stage, expression assay) PMID:28662030
- sri-18 (Serpentine Receptor, class T): (Nematoda Life Stage, in situ reporter) PMID:29293491
- tba-2 (Tubulin alpha-2 chain): (Nematoda Life Stage, in situ reporter) PMID:8263934
- tbx-2 (T-box protein 2): (Nematoda Life Stage, immunohistochemistry) PMID:14750151
- tmc-1 (Transmembrane channel-like protein 1): (Nematoda Life Stage, in situ reporter) PMID:25695879
- unc-17 (Vesicular acetylcholine transporter unc-17): (Nematoda Life Stage, in situ reporter) PMID:24872529; (Nematoda Life Stage, in situ reporter) PMID:26705699; 1 more
- unc-32 (V-type proton ATPase 116 kDa subunit a 1): (Nematoda Life Stage, in situ reporter) PMID:7581455
- unc-7 (Innexin;Innexin unc-7): (Nematoda Life Stage, in situ reporter) PMID:26156999
- unc-86 (Transcription factor unc-86): (Nematoda Life Stage, in situ reporter) PMID:33378642; (L4 larva Ce, expression assay) PMID:32814896
- unc-9 (Innexin;Innexin unc-9): (Nematoda Life Stage, in situ reporter) PMID:19621339
